Disease: Salmonella Infections, Animal
Species: Homo sapiens
Database: Rat Genome Database disease ontology annotations
Description: Infections in animals with bacteria of the genus SALMONELLA.
Identifier: DOID:9005099
Synonyms: Animal Salmonella Infection
Parent terms: is a salmonellosis; is a Animal Diseases
Evidence codes: EXP inferred from experiment; ISO sequence orthology

Genes annotated directly (10):
- HAMP (hepcidin antimicrobial peptide): ISO PMID:23390527
- ADAR (adenosine deaminase RNA specific): ISO PMID:12228285
- ANK1 (ankyrin 1): ISO PMID:23390527
- IDO1 (indoleamine 2,3-dioxygenase 1): susceptibility, ISO PMID:24930766
- AHR (aryl hydrocarbon receptor): severity, ISO PMID:24930766
- TLR5 (toll like receptor 5): ISO PMID:20529359
- IFNG (interferon gamma): EXP from CTD PMID:16002714
- CXCL8 (C-X-C motif chemokine ligand 8): EXP from CTD PMID:29421334
- AICDA (activation induced cytidine deaminase): severity, ISO PMID:29743315
- SLC11A1 (solute carrier family 11 member 1): ISO PMID:14734525
